# ZNF776 (zinc finger protein 776)

Organism: Homo sapiens
Source: ChEA3 tissue library, ovary
Content: genes co-expressed with the factor in samples of this tissue

Co-expressed genes (300):
AC004945.1, ZNF551, ZNF587, ZNF552, SCAND3, CYLC2, RP11-668G10.2, ARHGAP42P4, SP1, CBLB, RP11-687F6.4, RP11-23J18.1, COL16A1, GOLPH3L, EHD3, TRBVA, ZNF264, HIF3A, ZNF736, OR7E128P, TRANK1, AP004289.1, REDIC1, TAF1D, MTND5P28,
SDCBPP1, CYBC1, TRBV5-2, AXIN2, KLF13, UVSSA, RP11-334E6.2, PTMAP6, MTND1P29, RP11-420H19.2, KLHL38, NOP56, IL10RA, SYT14P1, ZNF586, CENPUP2, DRC3, RP11-457K10.2, P2RY8, RP11-795H16.2, RP11-271C24.3, FAM90A22, CTD-2593A12.4, MECP2, CPQ,
AC006116.22, RP11-2H8.4, SETP9, HSP90AB7P, HMGB3P27, CCDC160, RP3-437C15.1, RP11-351I21.7, RPL22P11, ST13P20, AC006427.2, OR5AP2, CTD-2012J19.1, ZNF75A, PCDHGB6, LTV1P1, RP11-535M15.2, ZNF304, PECAM1, FGD3, ELOA3BP, SMIM8, HES7, TMEM127, CTD-2013N17.1,
HSPE1P10, EVC2, RP11-185N2.1, PLXNB1, SPON2, AFDN, RP11-894J14.5, SYNE3, NCKAP1L, AC005251.3, ADAMTS2, EEF2K, NANOGP1, PVRIG, LAIR1, WDR74, LILRA5, NMNAT1P5, AMER3, ZNF559-ZNF177, RAB36, RDH8, RETREG3, P2RX4, RPL19P18,
SEPHS1P1, FAM184A, RP11-434D12.1, CTC-479C5.12, NKD1, MARK4, PXMP4, BRAFP1, FNDC1, IFT56, FCGRT, RNF5P1, BTLA, RP4-675G8.3, DHFR2, LRP1, LA16C-60G3.8, CD93, GMIP, ING5, DOCK8, RP11-694O4.1, AC005822.1, STAB1, ACMSD,
NPHP1, ZNF154, AFF1, GGTLC3, VGLL4, ELN, FUZ, FAM185A, NLRP12, KLB, RP11-12A20.6, CFLAR, PPBP, KANSL1, N4BP1, PABPC1P11, TMC5, FCGR2A, LMTK2, RP11-266K4.1, RP11-346M5.1, MACC1, H2AC11, ZNF608, SYS1-DBNDD2,
RP11-974F13.5, ZNF528, DBP, ALG1L6P, HSPD1P9, SCUBE2, ZNF805, PAXIP1, RPS6P2, ENPP7P10, PIGL, RSPO1, AC073264.10, H2AC17, PNPLA1, ZRSR2P1, LRRC19, FRG2, AC005752.10, OR7A19P, ZNF274, BANF2, NDUFB5P1, RP1-145M24.1, GFAP,
FMO8P, CTD-2583A14.10, INPP4A, GSN, MARF1, DPPA2P4, DACT3, NHSL2, CILP, ZXDC, ACAP1, CSF1R, LIMD1, GIMAP1, FAM90A20, ZNF611, MAU2, TYRO3P, ZC3H4, PTPRZ1, SFXN2, HLA-F, FSD2, SH2D3C, MYO15B,
ITGB2, RP5-1198O20.5, ZZEF1, SLC24A2, ZNF785, MEF2C, ZNRF3, CTAGE9, ADCY9, SNX25P1, RP5-1121H13.1, RPL5P14, CORO1A, ZNF772, ZNF8, ITGA2B, STAG3L3, RP11-357G3.2, MED28, PCDHA10, PTK2B, OR2A2, AEBP1, HSPA1B, SH3BP2,
CELF2, LEMD2, NAT8, KATNIP, SEPTIN1, DNAJC17, FRG2C, SLFN5, ARHGEF34P, LRRN2, PER3, TBC1D17, SYNGAP1, RP11-216M21.1, FAM86EP, TET3, TMEM132D, TARS3, DENND3, EMILIN2, ZNF606, RNPC3, TECPR1, CYTH1, HLA-H,
FAM90A14, ITGAL, AC016739.2, BRD1, H2BP1, SIN3A, HNRNPA1L3, POGLUT2P1, TMEM63A, TRAPPC9, ZNF181, SLC22A20P, CCAR1, SLFN12L, GAS7, NFIC, SFRP4, RBM44, TLR6, ZBED6, PVRIG2P, KIAA0513, FAM90A5, ZNF543, STAT5A,
GOLGA2P3Y, ABTB1, ALOX5, KDM6B, GAN, SLC35E2B, CTC1, CD300LB, STMN4, TOM1, SRMP2, ZNF121, SASH3, CSNK1G2P1, ZNF630, ZNF844, ANKS1A, FOXO4, RAPGEF1, FAM90A18, FAM90A19, QRICH2, HDAC4, FAUP1, FMNL3
